intramolecular transferase activity, phosphotransferases
Homo sapiens, Harmonizome dataset GO Molecular Function Annotations 2023

Catalysis of the transfer of a phosphate group from one position to another within a single molecule. (Gene Ontology, GO_0016868)

Link: http://amigo.geneontology.org/amigo/term/GO:0016868
Set type: molecular function
Association: gene-molecular function associations from curated gene annotations
Measurement: association by literature curation

Genes (10):
PGM1, PGM2, PMM2, PMM1, PGAM1, PGM3, PGAM2, PGAM4, BPGM, PGM5
